Disease: Recurrent cutaneous abscess formation
Species: Homo sapiens
Database: DisGeNET, all sources
UMLS: C4021957
Class: Finding

Score 0.1 to 0.3 (6):
- BTK (Bruton tyrosine kinase)
- CTSC (cathepsin C)
- LYST (lysosomal trafficking regulator)
- PSEN1 (presenilin 1)
- UBE2A (ubiquitin conjugating enzyme E2 A)
- PSENEN (presenilin enhancer, gamma-secretase subunit)
